BIOCARTA_DC_PATHWAY
Rattus norvegicus, MSigDB C2, Enrichment Map gene sets

Note: members projected from human orthologs

Genes (15):
Anpep, Cd2, Cd40, Cd5, Cd7, Csf2, Ifna1l1, Ifnb1, Ifng, Il10, Il13, Il4, Il5, Itgax, Tlr7
